fatty acyl-[ACP] hydrolase activity
Mus musculus, Gene Ontology annotations

Catalysis of the reaction: a fatty acyl-[ACP] + H2O = a fatty acid + H+ + holo-[acyl-carrier protein].

Identifier: GO:0016297
Synonyms: acyl-[acyl-carrier protein] hydrolase activity; acyl-[acyl-carrier-protein] hydrolase activity; acyl-ACP hydrolase activity; acyl-ACP thioesterase activity
Parent terms: is a thiolester hydrolase activity
Aspect: molecular function
Evidence codes: IEA electronic annotation; ISO sequence orthology; ISS sequence or structural similarity

Genes annotated directly (2):
- Olah (oleoyl-ACP hydrolase): enables, IEA; ISS; ISO
- Fasn (fatty acid synthase): enables, IEA
